nucleus localization
Bos taurus, Gene Ontology annotations

Any process in which the nucleus is transported to, and/or maintained in, a specific location within the cell.

Identifier: GO:0051647
Synonyms: cell nucleus localization; establishment and maintenance of nucleus localization; localization of nucleus; nucleus localisation
Parent terms: is a organelle localization
Child terms with annotated genes: nuclear migration (13); maintenance of nucleus location (1)
Aspect: biological process
Evidence codes: IEA electronic annotation

Genes annotated directly (1):
- CDK9 (cyclin dependent kinase 9): involved in, IEA

Further genes annotated to more specific terms (14):
ACTR1B, CLMN, DCTN2, DYNC1H1, KIF5B, LMNA, LMNB2, NHERF1, PCM1, SIRT1, SUN2, SYNE2, TMEM201, WASF1
